Gene list: Sessile Serrated Adenoma/Polyp
Species: Homo sapiens
Database: Enrichr library DisGeNET
Set type: genes associated with a disease
Resource: https://www.disgenet.org

Genes (36):
AHR, AIP, ANXA10, AR, ARRB1, BRAF, CALR, CHGA, EPHB2, GRK2, HBA1, HBA2, HBB, HP, IL17A, IL23A, KRAS, MAPT, MARK1, MGMT, MIR200A, MIR31, MIR96, MLH1, MUC2,
MUC5AC, PIK3CA, PTCH1, REEP1, SLIT2, SST, TFPI, TP53, TRIM21, TTR, VEGFA
